Organism: Homo sapiens
Source: Harmonizome dataset COSMIC Cell Line Gene CNV Profiles
Set type: cell line
Association: gene-cell line associations by copy number variation of gene across cell lines
Measurement: copy number variation by microarray

High copy number (85):
RHCG, MIR7-2, KIF7, HAPLN3, MFGE8, PEX11A, RLBP1, MRPL46, MIR3529, ABHD2, POLG, MIR1179, ISG20, MRPS11, ACAN, DET1, PLIN1, AEN, FANCI, TICRR, MIR9-3, MESP1, MIR9-3HG, LINC00928, WDR93,
CRTC3, SEMA4B, ZNF710, ZNF774, AP3S2, IDH2, CIB1, NGRN, IQGAP1, BLM, GABARAPL3, ARPIN-AP3S2, HIPK3, TTLL13, GDPGP1, MIR5094, DCAF12, UBAP1, NUDT2, KIF24, MYORG, SPATA31F2P, CNTFR, DNAI1, ARID3C,
SPATA31F1, SPMIP6, FAM219A, CCL19, RPP25L, DCTN3, CCL27, SIGMAR1, ENHO, GALT, FGFR2, CCL21, IL11RA, MIR3973, FJX1, PAMR1, TRIM44, PDHX, MIR1343, APIP, SLC1A2, CD44, MESP2, ANPEP, LDLRAD3,
OR11H2, OR4M1, OR4Q3, OR4N2, OR4K5, OR4K1, OR4K2, POU5F1B, MIR1204, PVT1

Low copy number (12):
- TEKT4P2 (tektin 4 pseudogene 2)
- TPTE (transmembrane phosphatase with tensin homology)
- LINGO2 (leucine rich repeat and Ig domain containing 2)
- HCG4B (HLA complex group 4B)
- ELAVL2 (ELAV like RNA binding protein 2)
- KLHL9 (kelch like family member 9)
- IFNA6 (interferon alpha 6)
- IFNA13 (interferon alpha 13)
- IFNA2 (interferon alpha 2)
- IFNA8 (interferon alpha 8)
- IFNA1 (interferon alpha 1)
- IFNE (interferon epsilon)

Gene set: HSC-39
cell line derived from -666 (Catalogue of Somatic Mutations In Cancer)
